Organism: Rattus norvegicus
Source: Gene Ontology annotations
Aspect: biological process
Evidence codes: IEA electronic annotation; ISO sequence orthology

Genes annotated directly (2):
- Atox1 (antioxidant 1 copper chaperone): involved in, IEA; ISO
- Nfe2l2 (NFE2 like bZIP transcription factor 2): involved in, IEA; ISO

Genes annotated directly: involved in, ISO (7):
- Fbln5 (fibulin 5)
- Cd36 (CD36 molecule)
- Gch1 (GTP cyclohydrolase 1)
- Atp7a (ATPase copper transporting alpha)
- Dhfr (dihydrofolate reductase)
- LOC134486712 (platelet glycoprotein 4-like)
- Cd36l1 (CD36 molecule like 1)

GO term: regulation of removal of superoxide radicals
Any process that modulates the frequency, rate or extent of removal of superoxide radicals.
Identifier: GO:2000121
Synonyms: regulation of removal of O2-; regulation of removal of oxygen free radicals
Parent terms: is a regulation of superoxide metabolic process; is a regulation of cellular response to oxidative stress; is a regulation of response to reactive oxygen species
Regulates: regulates removal of superoxide radicals
